# melanoma pathway

Organism: Rattus norvegicus
Source: Rat Genome Database Pathway Ontology annotations
Evidence codes: IEA electronic annotation

Melanoma is a form of skin cancer which, despite being less common than other forms of skin malignancies, can be dangerous if not detected earlier, and accounts for the highest percentage of skin cancer related deaths. Oncogenic Nras and other mutations in downstream pathways appear to be associated with it.

Genes annotated directly: IEA from KEGG (68):
- Cdk6 (cyclin-dependent kinase 6)
- Fgf5 (fibroblast growth factor 5)
- Fgf1 (fibroblast growth factor 1)
- Fgf3 (fibroblast growth factor 3)
- Igf1 (insulin-like growth factor 1)
- Akt3 (AKT serine/threonine kinase 3)
- Kras (KRAS proto-oncogene, GTPase)
- Fgf10 (fibroblast growth factor 10)
- Pdgfc (platelet derived growth factor C)
- Akt2 (AKT serine/threonine kinase 2)
- Fgf22 (fibroblast growth factor 22)
- Hras (HRas proto-oncogene, GTPase)
- Cdkn1a (cyclin-dependent kinase inhibitor 1A)
- Igf1r (insulin-like growth factor 1 receptor)
- Tp53 (tumor protein p53)
- Map2k2 (mitogen activated protein kinase kinase 2)
- Pdgfra (platelet derived growth factor receptor alpha)
- Ccnd1 (cyclin D1)
- Akt1 (AKT serine/threonine kinase 1)
- Pdgfa (platelet derived growth factor subunit A)
- Mitf (melanocyte inducing transcription factor)
- Fgf6 (fibroblast growth factor 6)
- Mapk1 (mitogen activated protein kinase 1)
- Fgf14 (fibroblast growth factor 14)
- Pten (phosphatase and tensin homolog)
- Fgf2 (fibroblast growth factor 2)
- Fgf7 (fibroblast growth factor 7)
- Pik3ca (phosphatidylinositol-4,5-bisphosphate 3-kinase, catalytic subunit alpha)
- Cdh1 (cadherin 1)
- Fgf18 (fibroblast growth factor 18)
- Fgf12 (fibroblast growth factor 12)
- E2f3 (E2F transcription factor 3)
- Rb1 (RB transcriptional corepressor 1)
- Fgf8 (fibroblast growth factor 8)
- Bad (BCL2-associated agonist of cell death)
- Pik3r3 (phosphoinositide-3-kinase regulatory subunit 3)
- Pik3cd (phosphatidylinositol-4,5-bisphosphate 3-kinase, catalytic subunit delta)
- Fgf21 (fibroblast growth factor 21)
- Cdkn2a (cyclin-dependent kinase inhibitor 2A)
- Raf1 (Raf-1 proto-oncogene, serine/threonine kinase)
- Pdgfd (platelet derived growth factor D)
- Fgf17 (fibroblast growth factor 17)
- Pik3r2 (phosphoinositide-3-kinase regulatory subunit 2)
- Pdgfrb (platelet derived growth factor receptor beta)
- Hgf (hepatocyte growth factor)
- Fgf13 (fibroblast growth factor 13)
- Cdk4 (cyclin-dependent kinase 4)
- Pik3r5 (phosphoinositide-3-kinase, regulatory subunit 5)
- Fgf19 (fibroblast growth factor 19)
- Mdm2 (MDM2 proto-oncogene)
- Fgf9 (fibroblast growth factor 9)
- Egf (epidermal growth factor)
- Map2k1 (mitogen activated protein kinase kinase 1)
- Met (MET proto-oncogene, receptor tyrosine kinase)
- Fgf23 (fibroblast growth factor 23)
- Braf (B-Raf proto-oncogene, serine/threonine kinase)
- Pik3cb (phosphatidylinositol-4,5-bisphosphate 3-kinase, catalytic subunit beta)
- Pdgfb (platelet derived growth factor subunit B)
- Fgfr1 (Fibroblast growth factor receptor 1)
- Mapk3 (mitogen activated protein kinase 3)
- Pik3r1 (phosphoinositide-3-kinase regulatory subunit 1)
- Fgf11 (fibroblast growth factor 11)
- Fgf4 (fibroblast growth factor 4)
- Fgf20 (fibroblast growth factor 20)
- Egfr (epidermal growth factor receptor)
- Fgf16 (fibroblast growth factor 16)
- E2f1 (E2F transcription factor 1)
- Nras (NRAS proto-oncogene, GTPase)

Identifier: PW:0001021
Synonyms: malignant melanoma pathway; nevocarcinoma pathway
Parent terms: is a skin cancer pathway
